FIDUXOSIN HYDROCHLORIDE
Homo sapiens, DGIdb

Targets (6):
- SMAD3 (SMAD family member 3): DTC
- ACP1 (acid phosphatase 1): DTC
- AR (androgen receptor): DTC
- MPHOSPH8 (M-phase phosphoprotein 8): DTC
- EHMT2 (euchromatic histone lysine methyltransferase 2): DTC
- GLP1R (glucagon like peptide 1 receptor): DTC
